Disease: Abnormal pigmentation
Species: Homo sapiens
Database: DisGeNET, all sources
UMLS: C1260926
Class: Finding

Score 0.1 to 0.3 (58):
APC BUB1 BUB1B CAV1 ERCC8 COL17A1 DDX3X ERCC6 FANCA FANCD2 FANCE FLNA FOS GATA1 IDUA ITGB4 KRT5 LAMA3 LAMB3 LAMC2 LIG4 PARN PIGA PPARG PROC
PROS1 TRAF6 TSC1 TSC2 TYR UROS AAAS IKBKG BUB3 TRIP13 CEP57 TMEM94 AGPAT2 SLCO1B1 EDAR B4GALT7 BSCL2 SLCO1B3 NSUN2 WRAP53 FERMT1 SEMA4A PORCN SRD5A3 MFRP
TUBGCP6 TWIST2 ANTXR2 KDF1 EDARADD DNAJC21 VPS13B CAVIN1
